# neurodevelopmental disorder with dysmorphic facies, brain anomalies, and seizures

Organism: Drosophila melanogaster
Source: Alliance of Genome Resources disease annotations
Evidence codes: IEA electronic annotation

An autosomal recessive intellectual developmental disorder characterized by microcephaly, impaired intellectual development, seizures, brain abnormalities seen on MRI, and variable dysmorphic facial features that has material basis in homozygous or compound heterozygous mutation in the GTF3C3 gene on chromosome 2q33.

Associated genes (1):
- CG8950 (uncharacterized protein): implicated via orthology, IEA based on GTF3C3 (Hsa)

Identifier: DOID:0070810
Synonyms: NEDFBS
Parent terms: is a autosomal recessive intellectual developmental disorder; is a microcephaly; is a Facies
